Organism: Mus musculus
Source: CellMarker 2.0
Tissue: Brain
Condition: normal

Marker genes (1):
- Gfap (glial fibrillary acidic protein): experiment (PMID 31996236)

Cell type: Activated astrocyte, Brain
Papers: Disruption of Midkine gene reduces traumatic brain injury through the modulation of neuroinflammation. Journal of neuroinflammation 2020 (PMID 31996236)
